Heme peroxidase family
Homo sapiens, HGNC gene groups

Heme-containing peroxidases have a highly conserved structure and evolved to catalyze the oxidation of various substrates in the presence of H2O2 to serve diverse functions. MPO, EPX, and LPO have antimicrobial activities and serve in the first line of host defense, whereas TPO has an essential role in the biosynthesis of thyroid hormones. PDXN is involved in protein cross-linking in the extracellular matrix (ECM). PXDNL shares a high level of identity with PXDN but has lost its enzymatic activity. References: PMID:39278306, PMID:24924147.

Identifier: HGNC group 3476

Members (6):
- MPO (myeloperoxidase)
- PXDN (peroxidasin)
- PXDNL (peroxidasin like)
- TPO (thyroid peroxidase)
- EPX (eosinophil peroxidase)
- LPO (lactoperoxidase)
